Therapeutic Target Database, literature-reported target

Drugs by highest clinical status
Investigative: sphinganine (activator); epipregnanolone sulphate (activator); NN-dimethyl-D-erythrosphingosine (activator); 2-APB (inhibitor (gating inhibitor))

Function: Its activity is increased by reduction in extracellular osmolarity, by store depletion and muscarinic receptor activation. Calcium channel mediating constitutive calcium ion entry.
Class: Transient receptor potential catioin channel
Synonyms: Transient receptor potential cation channel subfamily M member 3; Melastatin-2; MLSN2; LTrpC3; LTrpC-3; KIAA1616
Gene: TRPM3
Target: Long transient receptor potential channel 3 (TRPM3)
